Blastocerus dichotomus: curated Gene Ontology annotations
Source: UniProt-GOA
Evidence codes: ISS sequence or structural similarity

mitochondrial inner membrane (cellular component, GO:0005743)
- MT-CYB (Cytochrome b): located in, ISS
